# HP_ELEVATED_CIRCULATING_C_PEPTIDE_CONCENTRATION

Organism: Homo sapiens
Source: MSigDB 2026.2.Hs, Human Phenotype Ontology

Elevated circulating C-peptide concentration. The concentration of C-peptide in the blood circulation is above the upper limit of normal. []

Members (8):
- ABCC8 (ATP binding cassette subfamily C member 8)
- CIDEC (cell death inducing DFFA like effector c)
- HADH (hydroxyacyl-CoA dehydrogenase)
- HNF1A (HNF1 homeobox A)
- INSR (insulin receptor)
- KCNJ11 (potassium inwardly rectifying channel subfamily J member 11)
- SLC25A36 (solute carrier family 25 member 36)
- UCP2 (uncoupling protein 2)

Exact source: HP:0030796
